Disease: Stickler syndrome 1
Species: Rattus norvegicus
Database: Rat Genome Database disease ontology annotations
Description: A Stickler syndrome that has material basis in heterozygous mutation in the COL2A1 gene on chromosome 12q13.
Identifier: DOID:0080676
Synonyms: AOM; hereditary arthro-ophthalmo-dystrophy; hereditary arthro-ophthalmopathy; hereditary progressive arthroophthalmopathy; Oculoskeletal dysplasia 1; Stickler dysplasia
Parent terms: is a autosomal dominant disease; is a Stickler syndrome
Evidence codes: ISO sequence orthology

Genes annotated directly (1):
- Col2a1 (collagen type II alpha 1 chain): ISO from CTD; ISO from OMIM; ISO from ClinVar PMID:10353778; 10 more
